Organism: Homo sapiens
Source: Harmonizome dataset ENCODE Transcription Factor Binding Site Profiles (part 1 of 4)
Set type: transcription factor binding site profile
Association: gene-transcription factor binding site profile associations by binding of transcription factor near transcription start site of gene in cell line
Measurement: transcription factor DNA-binding by ChIP-seq

Genes (10026):
AAAS, AACS, AAGAB, AAK1, AAMDC, AAMP, AANAT, AAR2, AARS1, AARS2, AARSD1, AASDH, AASDHPPT, AATF, ABCA11P, ABCA15P, ABCA17P, ABCA3, ABCA5, ABCA7, ABCB10, ABCB6, ABCB7, ABCB8, ABCC1,
ABCC10, ABCC4, ABCC5, ABCD1, ABCD2, ABCD3, ABCD4, ABCE1, ABCF2, ABCF3, ABHD10, ABHD11, ABHD12, ABHD13, ABHD14A, ABHD14A-ACY1, ABHD14B, ABHD15, ABHD17A, ABHD17B, ABHD18, ABHD2, ABHD3, ABHD4, ABHD5,
ABHD6, ABHD8, ABI1, ABI2, ABI3, ABITRAM, ABL1, ABL2, ABRACL, ABRAXAS1, ABRAXAS2, ABT1, ABTB1, ABTB2, ACAA1, ACAA2, ACACA, ACAD10, ACAD11, ACAD8, ACAD9, ACADM, ACADS, ACADSB, ACADVL,
ACAP1, ACAP2, ACAP3, ACAT1, ACAT2, ACBD3, ACBD5, ACBD6, ACBD7, ACCS, ACD, ACER2, ACER3, ACIN1, ACKR3, ACLY, ACO1, ACO2, ACOT13, ACOT7, ACOT8, ACOT9, ACOX1, ACOX3, ACP1,
ACP2, ACSF3, ACSL1, ACSL3, ACSS1, ACSS2, ACTA2, ACTB, ACTG1, ACTL10, ACTL6A, ACTMAP, ACTN1, ACTN3, ACTN4, ACTR10, ACTR1A, ACTR1B, ACTR2, ACTR3, ACTR3B, ACTR3C, ACTR5, ACTR6, ACTR8,
ACVR2B, ACY1, ACYP1, ACYP2, ADA, ADAM10, ADAM15, ADAM17, ADAM19, ADAM22, ADAM9, ADAMTS6, ADAP1, ADAR, ADARB1, ADARB2, ADAT1, ADAT2, ADAT3, ADCK1, ADCK2, ADCK5, ADD1, ADD3, ADGRA3,
ADGRE5, ADGRF3, ADGRG5, ADGRL1, ADH5, ADHFE1, ADI1, ADIPOR1, ADIPOR2, ADISSP, ADK, ADNP, ADO, ADORA2A, ADORA2A-AS1, ADPGK, ADPRH, ADPRM, ADPRS, ADRM1, ADSL, ADSS1, ADSS2, AEN, AFF1,
AFF4, AFG1L, AFG2A, AFG2B, AFG3L2, AFMID, AFTPH, AGA, AGAP11, AGAP2, AGAP3, AGBL2, AGBL3, AGBL5, AGFG1, AGFG2, AGK, AGL, AGMAT, AGO1, AGO2, AGO3, AGPAT1, AGPAT2, AGPAT3,
AGPAT4, AGPAT5, AGPS, AGRN, AGTPBP1, AGTRAP, AHCTF1, AHCYL1, AHCYL2, AHDC1, AHI1, AHI1-DT, AHNAK, AHR, AHSA1, AHSA2P, AICDA, AIDA, AIFM1, AIFM2, AIG1, AIM2, AIMP1, AIMP2, AIP,
AIRIM, AJM1, AJUBA, AK2, AK3, AK4, AK7, AK8, AK9, AKAP1, AKAP10, AKAP11, AKAP13, AKAP17A, AKAP8, AKAP8L, AKAP9, AKIP1, AKIRIN1, AKIRIN2, AKR1A1, AKR1B1, AKR7A2, AKT1S1, AKT2,
AKTIP, ALAS1, ALCAM, ALDH16A1, ALDH18A1, ALDH1B1, ALDH4A1, ALDH5A1, ALDH6A1, ALDH9A1, ALDOA, ALG1, ALG10, ALG10B, ALG11, ALG12, ALG13, ALG14, ALG2, ALG3, ALG5, ALG8, ALG9, ALKBH1, ALKBH2,
ALKBH3, ALKBH4, ALKBH5, ALKBH6, ALKBH7, ALKBH8, ALMS1, ALS2, ALYREF, AMACR, AMBRA1, AMD1, AMDHD2, AMER1, AMFR, AMIGO3, AMMECR1L, AMN1, AMPD2, AMZ2, AMZ2P1, ANAPC1, ANAPC10, ANAPC11, ANAPC13,
ANAPC15, ANAPC16, ANAPC2, ANAPC4, ANAPC5, ANAPC7, ANG, ANGEL1, ANGEL2, ANGPTL5, ANK2, ANKAR, ANKFY1, ANKHD1, ANKHD1-EIF4EBP3, ANKIB1, ANKLE1, ANKMY1, ANKRA2, ANKRD10, ANKRD11, ANKRD12, ANKRD13A, ANKRD13B, ANKRD13C,
ANKRD13C-DT, ANKRD13D, ANKRD16, ANKRD17, ANKRD24, ANKRD27, ANKRD28, ANKRD30BL, ANKRD31, ANKRD33B, ANKRD34A, ANKRD35, ANKRD36, ANKRD36B, ANKRD37, ANKRD39, ANKRD40, ANKRD42, ANKRD44, ANKRD46, ANKRD49, ANKRD52, ANKRD54, ANKS1A, ANKS3,
ANKZF1, ANLN, ANO10, ANO6, ANO8, ANO9, ANP32A, ANP32B, ANP32E, ANTKMT, ANTXR2, ANXA11, ANXA2, ANXA2R, ANXA4, ANXA5, ANXA6, ANXA7, AOPEP, AP1AR, AP1B1, AP1G1, AP1G2, AP1M1, AP1S1,
AP1S2, AP1S3, AP2A1, AP2A2, AP2B1, AP2M1, AP2S1, AP3B1, AP3B2, AP3D1, AP3M1, AP3M2, AP3S1, AP3S2, AP4B1, AP4E1, AP4M1, AP4S1, AP5M1, AP5S1, AP5Z1, APAF1, APBA3, APBB1IP, APBB2,
APBB3, APC, APEH, APEX1, APEX2, APH1A, API5, APIP, APLF, APLP1, APLP2, APMAP, APOBEC3B, APOBEC3C, APOBEC3G, APOBEC4, APOL2, APOLD1, APOM, APOO, APP, APPBP2, APPL1, APPL2, APRT,
APTX, AQP11, AQR, ARAF, ARAP1, ARAP2, ARB2A, ARCN1, AREL1, ARF1, ARF3, ARF4, ARF5, ARF6, ARFGAP1, ARFGAP2, ARFGAP3, ARFGEF1, ARFGEF2, ARFIP1, ARFIP2, ARFRP1, ARGLU1, ARHGAP1, ARHGAP10,
ARHGAP11A, ARHGAP11B, ARHGAP12, ARHGAP15, ARHGAP17, ARHGAP18, ARHGAP19, ARHGAP19-SLIT1, ARHGAP21, ARHGAP25, ARHGAP26, ARHGAP30, ARHGAP31, ARHGAP33, ARHGAP4, ARHGAP45, ARHGDIA, ARHGDIB, ARHGEF1, ARHGEF12, ARHGEF17, ARHGEF18, ARHGEF2, ARHGEF39, ARID1A,
ARID1B, ARID2, ARID3A, ARID3B, ARID4A, ARID4B, ARID5A, ARID5B, ARIH1, ARIH2, ARIH2OS, ARK2N, ARL1, ARL10, ARL11, ARL13B, ARL14EP, ARL15, ARL16, ARL2, ARL2-SNX15, ARL2BP, ARL3, ARL5A, ARL5B,
ARL6, ARL6IP1, ARL6IP4, ARL6IP5, ARL6IP6, ARL8A, ARL8B, ARMC1, ARMC10, ARMC5, ARMC6, ARMC7, ARMC8, ARMC9, ARMCX5, ARMCX5-GPRASP2, ARMH1, ARMH3, ARNT, ARPC1A, ARPC1B, ARPC2, ARPC3, ARPC4, ARPC4-TTLL3,
ARPC5, ARPC5L, ARPP19, ARRB1, ARRB2, ARRDC1, ARRDC1-AS1, ARRDC2, ARRDC3, ARSB, ARSK, ARV1, ASAH1, ASAH2B, ASB1, ASB16-AS1, ASB2, ASB3, ASB6, ASB7, ASB8, ASCC1, ASCC2, ASCC3, ASCL1,
ASF1A, ASF1B, ASH1L, ASH2L, ASL, ASNS, ASNSD1, ASPH, ASPHD1, ASPHD2, ASPM, ASPSCR1, ASTE1, ASXL1, ASXL2, ATAD1, ATAD2, ATAD2B, ATAD3A, ATAD3B, ATAD5, ATE1, ATF1, ATF2, ATF4,
ATF5, ATF6, ATF6B, ATF7, ATF7IP, ATF7IP2, ATG10, ATG101, ATG12, ATG13, ATG14, ATG16L1, ATG16L2, ATG2A, ATG2B, ATG3, ATG4A, ATG4B, ATG4C, ATG5, ATG7, ATG9A, ATIC, ATL1, ATL2,
ATL3, ATM, ATMIN, ATOSA, ATOSB, ATOX1, ATP10D, ATP11A, ATP11B, ATP13A1, ATP13A2, ATP1A1, ATP1A1-AS1, ATP1B1, ATP1B3, ATP23, ATP2A1, ATP2A2, ATP2A3, ATP2B4, ATP2C1, ATP5F1B, ATP5F1C, ATP5F1D, ATP5F1E,
ATP5IF1, ATP5MC1, ATP5MC2, ATP5MC3, ATP5ME, ATP5MF, ATP5MF-PTCD1, ATP5MG, ATP5MJ, ATP5MK, ATP5PB, ATP5PD, ATP5PF, ATP5PO, ATP6AP1, ATP6AP2, ATP6V0A1, ATP6V0A2, ATP6V0B, ATP6V0C, ATP6V0CP3, ATP6V0D1, ATP6V0E1, ATP6V0E2, ATP6V1A,
ATP6V1B2, ATP6V1C1, ATP6V1D, ATP6V1E1, ATP6V1F, ATP6V1G1, ATP6V1G2, ATP6V1H, ATP7A, ATP7B, ATP8A1, ATP8B3, ATP9B, ATPAF1, ATPAF2, ATPSCKMT, ATR, ATRAID, ATRIP, ATRN, ATXN1, ATXN10, ATXN1L, ATXN2, ATXN2L,
ATXN3, ATXN7, ATXN7L2, ATXN7L3, ATXN7L3B, AUH, AUNIP, AUP1, AURKA, AURKAIP1, AURKB, AUTS2, AVL9, AVPI1, AXDND1, AXIN1, AXIN2, AZI2, AZIN1, AZIN2, B2M, B3GALNT2, B3GALT4, B3GALT6, B3GAT3,
B3GLCT, B3GNT1, B3GNT2, B3GNT7, B4GALT1, B4GALT2, B4GALT3, B4GALT4, B4GALT5, B4GALT7, B9D1, B9D2, BABAM1, BABAM2, BACC1, BAD, BAG1, BAG2, BAG3, BAG4, BAG5, BAHD1, BAIAP3, BAK1, BANF1,
BANP, BAP1, BARD1, BARHL1, BASP1, BASP1-AS1, BATF, BATF3, BAX, BAZ1A, BAZ1B, BAZ2A, BAZ2B, BBIP1, BBLN, BBOF1, BBS1, BBS10, BBS12, BBS2, BBS4, BBS5, BBS9, BBX, BCAP29,
BCAP31, BCAR3, BCAS2, BCAS3, BCAS4, BCAT1, BCAT2, BCCIP, BCDIN3D, BCKDHA, BCKDHB, BCKDK, BCL10, BCL2, BCL2A1, BCL2L1, BCL2L11, BCL2L12, BCL2L13, BCL2L2, BCL2L2-PABPN1, BCL3, BCL6B, BCL7A, BCL7B,
BCL7C, BCLAF1, BCR, BCS1L, BDNF-AS, BDP1, BECN1, BEND3, BEND6, BEST4, BET1, BET1L, BFAR, BHLHE22, BHLHE40, BICD1, BICD2, BICDL1, BICDL3P, BICRA, BID, BIN3, BIRC2, BIRC3, BIRC5,
BIRC6, BIVM, BKGD, BLCAP, BLK, BLM, BLMH, BLNK, BLOC1S1, BLOC1S1-RDH5, BLOC1S2, BLOC1S3, BLOC1S4, BLOC1S5, BLOC1S5-TXNDC5, BLOC1S6, BLTP2, BLTP3A, BLTP3B, BLVRA, BLVRB, BLZF1, BMAL1, BMAL2, BMF,
BMI1, BMP2, BMP2K, BMP8B, BMPR1A, BMPR2, BMS1, BMS1P4, BNIP1, BNIP2, BNIP3, BNIP3L, BOD1, BOD1L1, BOLA1, BOLA3, BOLA3-DT, BOP1, BORA, BORCS5, BORCS6, BORCS7, BORCS7-ASMT, BORCS8, BORCS8-MEF2B,
BPGM, BPHL, BPNT1, BPNT2, BPTF, BRAF, BRAP, BRAT1, BRCA1, BRCA2, BRCC3, BRD1, BRD10, BRD3, BRD3OS, BRD7, BRD8, BRD9, BRF2, BRI3BP, BRIP1, BRIX1, BRK1, BRMS1, BRMS1L,
BROX, BRPF1, BRPF3, BRWD1, BRWD1-AS1, BRWD3, BSCL2, BSDC1, BSG, BSN, BSN-DT, BST2, BTAF1, BTBD1, BTBD10, BTBD19, BTBD3, BTBD6, BTBD7, BTBD9, BTD, BTF3, BTF3L4, BTG1, BTG2,
BTG3, BTN2A1, BTN2A2, BTN3A1, BTN3A2, BTRC, BUB1, BUB1B, BUB3, BUD13, BUD23, BUD31, BYSL, BZW1, C10orf88, C10orf95, C11orf24, C11ORF48, C11orf58, C11orf65, C11orf68, C11orf71, C12orf42, C12orf43, C12orf57,
C12orf60, C12orf75, C14orf119, C14orf93, C15orf40, C15orf61, C15orf62, C16orf46, C16orf86, C16orf95, C17orf100, C17orf58, C17orf75, C18ORF21, C18orf32, C18orf54, C19orf12, C19orf25, C19orf44, C19orf47, C19orf48P, C19orf53, C19orf73, C1D, C1GALT1,
C1GALT1C1, C1orf122, C1orf159, C1orf174, C1orf198, C1orf216, C1orf220, C1orf35, C1orf50, C1orf52, C1orf53, C1orf56, C1orf74, C1QBP, C1RL, C1RL-AS1, C20orf204, C20orf96, C21orf58, C21orf91, C22orf23, C22orf39, C2CD2, C2CD2L, C2CD3,
C2CD4A, C2CD4D, C2CD5, C2orf15, C2orf42, C2orf68, C2orf69, C2orf76, C3, C3orf18, C3orf38, C4orf33, C4orf46, C5orf15, C5orf22, C5orf24, C5orf34, C6orf120, C6orf52, C6orf62, C6orf89, C7orf25, C8G, C8orf44, C8orf44-SGK3,
C8orf58, C8orf76, C8orf82, C9orf163, C9orf40, C9orf43, C9orf72, C9orf78, C9orf85, CA11, CA5BP1, CAAP1, CAB39, CAB39L, CABIN1, CABLES1, CABLES2, CABP1, CACFD1, CACNA1E, CACNA1S, CACNB1, CACNB3, CACNG3, CACTIN,
CACUL1, CACYBP, CAD, CADM2, CAGE1, CAHM, CALCOCO1, CALCOCO2, CALHM2, CALM1, CALM2, CALM3, CALR, CALR3, CALU, CAMK1D, CAMK2D, CAMK4, CAMKK2, CAMKMT, CAMLG, CAMSAP1, CAMSAP2, CAMTA1, CAMTA2,
CAND1, CANT1, CANX, CAP1, CAPN1, CAPN10, CAPN15, CAPN5, CAPN7, CAPNS1, CAPRIN1, CAPRIN2, CAPS2, CAPZA1, CAPZA2, CAPZB, CARD19, CARD9, CARF, CARHSP1, CARINH, CARMIL1, CARMIL2, CARMIL3, CARNMT1,
CARS1, CARS2, CASC2, CASC3, CASD1, CASKIN2, CASP10, CASP2, CASP3, CASP6, CASP7, CASP8, CASP8AP2, CASP9, CAST, CASTOR1, CASTOR3P, CAT, CATSPER2P1, CATSPERD, CATSPERG, CATSPERZ, CAV1, CAVIN3, CBFA2T2,
CBFA2T3, CBFB, CBL, CBLB, CBLL1, CBLN3, CBR4, CBX1, CBX3, CBX3P2, CBX4, CBX5, CBX6, CBX7, CBX8, CBY1, CBY2, CC2D1B, CCAR1, CCAR2, CCDC102A, CCDC102B, CCDC106, CCDC107, CCDC112,
CCDC117, CCDC12, CCDC121, CCDC124, CCDC126, CCDC127, CCDC13, CCDC134, CCDC137, CCDC138, CCDC14, CCDC142, CCDC146, CCDC148, CCDC15, CCDC150, CCDC157, CCDC159, CCDC163, CCDC167, CCDC171, CCDC174, CCDC18, CCDC184, CCDC186,
CCDC191, CCDC24, CCDC25, CCDC28A, CCDC28B, CCDC32, CCDC34, CCDC39, CCDC40, CCDC43, CCDC47, CCDC50, CCDC51, CCDC57, CCDC59, CCDC6, CCDC61, CCDC66, CCDC69, CCDC7, CCDC71L, CCDC77, CCDC78, CCDC82, CCDC85B,
CCDC85C, CCDC86, CCDC87, CCDC88A, CCDC88B, CCDC88C, CCDC9, CCDC90B, CCDC92, CCDC93, CCDC97, CCM2, CCNA2, CCNB1, CCNB1IP1, CCNB2, CCNC, CCND2, CCND3, CCNDBP1, CCNE1, CCNE2, CCNF, CCNG1, CCNG2,
CCNH, CCNI, CCNJ, CCNK, CCNL1, CCNL2, CCNQ, CCNT1, CCNT2, CCNYL1, CCP110, CCPG1, CCR10, CCR7, CCS, CCSAP, CCSER2, CCT2, CCT3, CCT4, CCT5, CCT6A, CCT6A2P, CCT6A3P, CCT6B,
CCT7, CCT8, CCZ1, CCZ1B, CD164, CD19, CD200, CD22, CD274, CD2AP, CD2BP2, CD300A, CD320, CD37, CD38, CD40, CD44, CD46, CD47, CD55, CD58, CD59, CD63, CD68, CD69,
CD70, CD74, CD79A, CD79B, CD80, CD81, CD82, CD83, CD9, CD99P1, CDADC1, CDAN1, CDC123, CDC14A, CDC20, CDC20B, CDC23, CDC25A, CDC25B, CDC25C, CDC26, CDC27, CDC34, CDC37, CDC37L1,
CDC40, CDC42, CDC42BPG, CDC42EP2, CDC42EP3, CDC42EP4, CDC42SE1, CDC42SE2, CDC45, CDC50A, CDC5L, CDC6, CDC7, CDC73, CDCA2, CDCA3, CDCA4, CDCA5, CDCA7, CDCA7L, CDCA8, CDHR2, CDIN1, CDIPT, CDK1,
CDK10, CDK11A, CDK11B, CDK12, CDK13, CDK14, CDK16, CDK17, CDK18, CDK19, CDK2, CDK2AP2, CDK4, CDK5, CDK5R1, CDK5RAP1, CDK5RAP2, CDK5RAP3, CDK6, CDK7, CDK8, CDK9, CDKL1, CDKL3, CDKL5,
CDKN1B, CDKN2A, CDKN2AIP, CDKN2B-AS1, CDKN2C, CDKN2D, CDKN3, CDNF, CDPF1, CDR2, CDS2, CDT1, CDV3, CEBPB, CEBPE, CEBPG, CEBPZ, CELF1, CELF6, CELSR3, CEMIP2, CEMP1, CENATAC, CENPA, CENPB,
CENPC, CENPE, CENPF, CENPH, CENPI, CENPK, CENPL, CENPM, CENPN, CENPO, CENPP, CENPQ, CENPS, CENPS-CORT, CENPT, CENPU, CENPW, CEP104, CEP112, CEP120, CEP126, CEP131, CEP135, CEP152, CEP162,
CEP164, CEP170, CEP19, CEP192, CEP20, CEP250, CEP290, CEP295, CEP350, CEP41, CEP43, CEP44, CEP55, CEP57, CEP57L1, CEP63, CEP68, CEP70, CEP72, CEP76, CEP78, CEP83, CEP85, CEP85L, CEP89,
CEP95, CEP97, CEPT1, CERCAM, CERK, CERS4, CERS5, CERT1, CES2, CETN2, CETN3, CETN4P, CFAP119, CFAP126, CFAP184, CFAP20, CFAP206, CFAP20DC, CFAP210, CFAP251, CFAP263, CFAP298, CFAP299, CFAP36, CFAP410,
CFAP418, CFAP43, CFAP52, CFAP53, CFAP57, CFAP58, CFAP61, CFAP68, CFAP69, CFAP77, CFAP97, CFAP97D1, CFDP1, CFL1, CFL1P1, CFL2, CFLAR, CFLAR-AS1, CGAS, CGGBP1, CGRRF1, CHAC1, CHAC2, CHAF1A, CHCHD1,
CHCHD10, CHCHD2, CHCHD3, CHCHD4, CHCHD5, CHCHD6, CHCHD7, CHD1, CHD1L, CHD2, CHD3, CHD4, CHD6, CHD7, CHD8, CHD9, CHDH, CHEK1, CHEK2, CHERP, CHGB, CHIC2, CHKA, CHLSN, CHM,
CHMP1A, CHMP1B, CHMP3, CHMP4A, CHMP4B, CHMP5, CHMP6, CHMP7, CHORDC1, CHP1, CHPF, CHPF2, CHRAC1, CHRNA5, CHRNB2, CHST10, CHST11, CHST12, CHST14, CHST2, CHST7, CHSY1, CHTF18, CHTF8, CHTOP,
CHUK, CHURC1, CHURC1-FNTB, CIAO1, CIAO2A, CIAO2B, CIAO3, CIAPIN1, CIB1, CIB2, CIBAR1, CIBAR1-DT, CIC, CIDEB, CIDECP1, CIITA, CILK1, CIMAP1B, CIMAP3, CIMIP5, CIMIP6, CINP, CIP2A, CIPC, CIRBP,
CIRBP-AS1, CIRSR, CISD1, CISD2, CISD3, CISH, CIT, CITED2, CKAP2, CKAP2L, CKAP5, CKB, CKLF, CKLF-CMTM1, CKS1B, CKS2, CLASP1, CLASP2, CLASRP, CLBA1, CLCC1, CLCN2, CLCN3, CLCN5, CLCN6,
CLCN7, CLDN12, CLDN6, CLDND1, CLDND2, CLEC16A, CLEC17A, CLHC1, CLIC4, CLINT1, CLIP1, CLIP2, CLIP4, CLK1, CLK2, CLK4, CLMN, CLN3, CLN5, CLN6, CLN8, CLNS1A, CLOCK, CLP1, CLPB,
CLPP, CLPTM1, CLPTM1L, CLPX, CLSPN, CLSTN3, CLTA, CLTB, CLTC, CLUH, CLUHP3, CLYBL, CMAS, CMC1, CMC2, CMC4, CMIP, CMPK1, CMSS1, CMTM3, CMTM6, CMTM7, CMTR1, CMTR2, CNBP,
CNDP2, CNEP1R1, CNIH1, CNIH4, CNNM2, CNNM3, CNNM4, CNOT1, CNOT10, CNOT11, CNOT12, CNOT2, CNOT3, CNOT4, CNOT6, CNOT6L, CNOT7, CNOT8, CNOT9, CNP, CNPPD1, CNPY2, CNPY3, CNPY4, CNST,
CNTD1, CNTNAP1, CNTROB, COA1, COA3, COA4, COA5, COA6, COA7, COA8, COASY, COG1, COG2, COG3, COG4, COG5, COG6, COG7, COG8, COL19A1, COL6A4P1, COL9A2, COLGALT1, COMMD1, COMMD10,
COMMD2, COMMD3, COMMD3-BMI1, COMMD4, COMMD6, COMMD7, COMMD8, COMMD9, COMT, COMTD1, COP1, COPA, COPB1, COPB2, COPE, COPG1, COPG2, COPRS, COPS2, COPS3, COPS4, COPS5, COPS6, COPS7A, COPS7B,
COPS8, COPS9, COPZ1, COQ10A, COQ10B, COQ2, COQ3, COQ4, COQ5, COQ6, COQ7, COQ8A, COQ8B, COQ9, CORO1A, CORO1C, CORO7, CORO7-PAM16, COTL1, COX10, COX11, COX14, COX15, COX16, COX17,
COX18, COX19, COX20, COX4I1, COX5A, COX5B, COX6A1, COX6C, COX7A2, COX7A2L, COX7C, COX8A, COXFA4, COXFA4L2, CPAP, CPD, CPEB2, CPEB3, CPEB4, CPLANE1, CPLANE2, CPLX2, CPNE1, CPNE3, CPNE4,
CPNE8, CPOX, CPPED1, CPSF1, CPSF2, CPSF3, CPSF4, CPSF6, CPSF7, CPT2, CPTP, CR1L, CR2, CRACR2A, CRACR2B, CRADD, CRAMP1, CRAT, CRBN, CRCP, CREB1, CREB3, CREB3L2, CREB3L4, CREBBP,
CREBL2, CREBRF, CREBZF, CREG1, CRELD1, CRELD2, CREM, CRH, CRIP2, CRIP3, CRIPT, CRK, CRKL, CRLF3, CRLS1, CROT, CRTAP, CRTC1, CRTC2, CRTC3, CRY1, CRY2, CRYBB2P1, CRYBG1, CRYL1,
CRYM, CRYZ, CRYZL1, CS, CSAD, CSDE1, CSE1L, CSGALNACT2, CSK, CSKMT, CSNK1A1, CSNK1D, CSNK1G1, CSNK1G2, CSNK1G3, CSNK2A1, CSPP1, CSRNP1, CSRNP2, CSRP1, CSTB, CSTF1, CSTF2, CSTF2T, CSTF3,
CSTPP1, CTBP1, CTBP1-DT, CTBS, CTC1, CTCF, CTDNEP1, CTDP1, CTDSP1, CTDSP2, CTDSPL2, CTH, CTNNB1, CTNNBIP1, CTNNBL1, CTNS, CTPS1, CTPS2, CTR9, CTSA, CTSB, CTSC, CTSD, CTSH, CTSO,
CTSZ, CTTN, CTTNBP2NL, CTU1, CTU2, CUEDC2, CUL2, CUL3, CUL4A, CUL5, CUL7, CUL9, CUTA, CUTC, CUX1, CWC15, CWC22, CWC25, CWC27, CWF19L1, CWF19L2, CXCR4, CXorf38, CXorf58, CXXC1,
CXXC5, CYB561, CYB561A3, CYB561D1, CYB561D2, CYB5A, CYB5B, CYB5D1, CYB5D2, CYB5R3, CYB5R4, CYB5R5, CYBA, CYBC1, CYBRD1, CYC1, CYCS, CYFIP1, CYLD, CYP20A1, CYP46A1, CYP4V2, CYP51A1, CYP7B1, CYREN,
CYRIA, CYRIB, CYS1, CYSRT1, CYSTM1, CYTH1, CYTH2, CYTH3, CYTH4, CYTIP, CZIB, D2HGDH, DAAM1, DACT3, DAD1, DAG1, DAGLB, DALRD3, DANCR, DAP, DAP3, DAPK1, DAPK2, DAPK3, DAPP1,
DARS1, DARS2, DAZAP1, DAZAP2, DBF4, DBF4B, DBI, DBIL5P, DBNL, DBP, DBR1, DBT, DCAF1, DCAF10, DCAF11, DCAF12, DCAF13, DCAF15, DCAF16, DCAF17, DCAF4, DCAF5, DCAF6, DCAF7, DCAF8,
DCAKD, DCBLD1, DCBLD2, DCDC1, DCK, DCLRE1A, DCLRE1B, DCLRE1C, DCP1A, DCP1B, DCP2, DCPH1, DCPS, DCTD, DCTN1, DCTN3, DCTN4, DCTN5, DCTN6, DCTPP1, DCUN1D1, DCUN1D2, DCUN1D3, DCUN1D4, DCUN1D5,
DCXR, DDA1, DDAH2, DDB1, DDB2, DDHD1, DDHD2, DDI2, DDIAS, DDIT3, DDIT4, DDN, DDOST, DDRGK1, DDX1, DDX10, DDX11, DDX11L2, DDX12P, DDX17, DDX18, DDX19A, DDX19B, DDX20, DDX21,
DDX23, DDX24, DDX25, DDX27, DDX28, DDX31, DDX39A, DDX39B, DDX3X, DDX41, DDX42, DDX46, DDX47, DDX49, DDX5, DDX50, DDX51, DDX52, DDX54, DDX55, DDX56, DDX59, DDX6, DDX60, DEAF1,
DECR1, DECR2, DEDD, DEDD2, DEF6, DEGS1, DEK, DELE1, DENND10, DENND10P1, DENND11, DENND1A, DENND1B, DENND2B, DENND2C, DENND2D, DENND3, DENND4A, DENND4B, DENND5A, DENND6A, DENND6B, DENR, DEPDC1, DEPDC1B,
DEPDC4, DEPDC5, DEPTOR, DERA, DERL1, DERL2, DERL3, DESI1, DESI2, DEXI, DFFA, DFFB, DGAT1, DGAT2, DGCR2, DGCR6L, DGCR8, DGKA, DGKE, DGKH, DGLUCY, DGUOK, DHCR24, DHCR7, DHDDS,
DHFR, DHFR2, DHODH, DHPS, DHRS1, DHRS11, DHRS12, DHRS13, DHRS3, DHRS4, DHRS4-AS1, DHRS7B, DHTKD1, DHX15, DHX29, DHX30, DHX33, DHX34, DHX35, DHX36, DHX37, DHX38, DHX40, DHX57, DHX58,
DHX8, DHX9, DIABLO, DIAPH1, DIAPH3, DICER1, DICER1-AS1, DIDO1, DIMT1, DIP2A, DIP2B, DIPK1A, DIPK2A, DIS3, DIS3L, DIS3L2, DISP1, DISP2, DKC1, DLAT, DLD, DLEC1, DLEU1, DLEU2, DLG1,
DLG2, DLG4, DLGAP1, DLGAP5, DLST, DLX2, DMAC1, DMAC2, DMAC2L, DMAP1, DMTF1, DMWD, DMXL1, DMXL2, DNA2, DNAAF1, DNAAF10, DNAAF11, DNAAF19, DNAAF2, DNAAF4-CCPG1, DNAAF5, DNAAF6, DNAAF8, DNAH10,
DNAH3, DNAH7, DNAI1, DNAI3, DNAI4, DNAI7, DNAJA1, DNAJA2, DNAJA3, DNAJB1, DNAJB11, DNAJB12, DNAJB13, DNAJB14, DNAJB2, DNAJB5, DNAJB6, DNAJB9, DNAJC1, DNAJC10, DNAJC11, DNAJC13, DNAJC14, DNAJC15, DNAJC16,
DNAJC17, DNAJC18, DNAJC19, DNAJC2, DNAJC21, DNAJC24, DNAJC25, DNAJC25-GNG10, DNAJC27, DNAJC27-AS1, DNAJC28, DNAJC3, DNAJC30, DNAJC4, DNAJC5, DNAJC7, DNAJC8, DNAJC9, DNAJC9-AS1, DNAL1, DNAL4, DNASE1L1, DNASE2, DNLZ, DNM1L,
DNM2, DNMBP, DNMT1, DNMT3A, DNMT3B, DNPEP, DNTTIP1, DNTTIP2, DOC2GP, DOCK10, DOCK2, DOCK4, DOCK7, DOHH, DOK1, DOK2, DOK3, DOLK, DOLPP1, DONSON, DOP1A, DORIP1, DOT1L, DPAGT1, DPCD,
DPF2, DPF3, DPH1, DPH2, DPH3, DPH5, DPH6, DPH7, DPM1, DPM2, DPM3, DPP3, DPP7, DPP8, DPP9, DPY19L1, DPY19L2P2, DPY19L3, DPY19L4, DPY30, DPYD, DR1, DRAM1, DRAM2, DRAP1,
DRC10, DRC2, DRC3, DRC8, DRC9, DRG1, DRG2, DROSHA, DSCC1, DSCR9, DSE, DSG2, DSN1, DSTN, DSTYK, DTD1, DTD2, DTL, DTNB, DTNBP1, DTWD1, DTWD2, DTX1, DTX3L, DTX4,
DTYMK, DUS1L, DUS2, DUS3L, DUS4L, DUSP1, DUSP10, DUSP11, DUSP12, DUSP14, DUSP16, DUSP18, DUSP2, DUSP22, DUSP28, DUSP3, DUSP4, DUSP5, DUSP7, DUT, DVL2, DVL3, DXO, DYM, DYNC1H1,
DYNC1I2, DYNC1LI1, DYNC2H1, DYNC2I1, DYNC2I2, DYNC2LI1, DYNLL1, DYNLL2, DYNLRB1, DYNLRB2, DYNLT1, DYNLT2, DYNLT2B, DYNLT4, DYRK1A, DYRK1B, DYRK2, DYRK3, DZANK1, DZIP3, E2F1, E2F2, E2F3, E2F4, E2F5,
E2F7, E2F8, E4F1, EAF1, EAF2, EAPP, EARS2, EBAG9, EBF1, EBI3, EBNA1BP2, EBPL, ECD, ECE1, ECE2, ECH1, ECHDC1, ECI1, ECI2, ECPAS, ECSIT, EDC3, EDC4, EDEM1, EDEM2,
EDEM3, EDF1, EDN1, EDRF1, EEA1, EED, EEF1A1, EEF1AKMT1, EEF1AKMT2, EEF1AKMT3, EEF1B2, EEF1D, EEF1E1, EEF1E1-BLOC1S5, EEF1G, EEF2, EEF2K, EEFSEC, EEIG1, EFCAB11, EFCAB12, EFCAB13, EFCAB14, EFCAB6, EFCAB7,
EFHC1, EFHD2, EFL1, EFNA4, EFNA5, EFR3A, EFTUD2, EGLN2, EGOT, EGR1, EGR2, EGR3, EGR4, EHBP1L1, EHD1, EHD3, EHD4, EHMT1, EI24, EID1, EID2, EID2B, EID3, EIF1, EIF1AD,
EIF1AX, EIF1B, EIF2A, EIF2AK1, EIF2AK3, EIF2AK4, EIF2B1, EIF2B2, EIF2B3, EIF2B4, EIF2B5, EIF2D, EIF2S1, EIF2S2, EIF2S3, EIF3A, EIF3B, EIF3D, EIF3E, EIF3F, EIF3G, EIF3H, EIF3I, EIF3J, EIF3K,
EIF3L, EIF3M, EIF4A1, EIF4A2, EIF4A3, EIF4B, EIF4E, EIF4E2, EIF4EBP1, EIF4EBP2, EIF4EBP3, EIF4ENIF1, EIF4G1, EIF4G2, EIF4H, EIF5, EIF5A, EIF5B, EIF6, EIPR1, ELAC1, ELAC2, ELAPOR2, ELAVL1, ELAVL2,
ELAVL3, ELF1, ELF3, ELF4, ELK1, ELK3, ELK4, ELL, ELL2, ELL3, ELMO2, ELMOD2, ELMOD3, ELOA, ELOB, ELOC, ELOF1, ELOVL1, ELOVL5, ELOVL6, ELP1, ELP2, ELP3, ELP4, ELP5,
ELP6, EMC1, EMC2, EMC3, EMC4, EMC6, EMC7, EMC8, EMC9, EMD, EME1, EME2, EMG1, EMID1, EML3, EML4, EML6, EMSY, EMX1, ENC1, ENDOD1, ENDOG, ENDOV, ENGASE, ENKD1,
ENKUR, ENO1, ENO1-AS1, ENO2, ENO4, ENOPH1, ENOX2, ENPP2, ENSA, ENTPD3-AS1, ENTPD4, ENTPD5, ENTPD6, ENTPD7, ENTR1, ENTREP3, ENY2, EOGT, EOLA1, EOLA2, EOMES, EP300, EP400, EP400P1, EPAS1,
EPB41, EPB41L2, EPB41L4A-AS1, EPB41L4B, EPB41L5, EPC1, EPC2, EPCIP-AS1, EPG5, EPHB1, EPM2A, EPM2AIP1, EPN1, EPOP, EPRS1, EPS15, EPS15L1, EPS8, EPSTI1, ERAL1, ERAP1, ERAP2, ERBB2, ERBIN, ERC1,
ERCC1, ERCC2, ERCC3, ERCC4, ERCC5, ERCC6, ERCC6L, ERCC6L2, ERCC6L2-AS1, ERCC8, ERF, ERG28, ERGIC1, ERGIC2, ERGIC3, ERH, ERI1, ERI2, ERI3, ERICH1, ERICH6, ERLEC1, ERLIN1, ERLIN2, ERMAP

Gene set: SIN3A_GM12878_hg19_1
